Compound: PD229266
Species: Homo sapiens
Database: Probes & Drugs

Targets (4):
- ATM (ATM serine/threonine kinase): biochemical pActivity 5.5
- TGR: biochemical pActivity 4.65
- FFP: biochemical pActivity 4.1
- RORC (RAR related orphan receptor C): biochemical pActivity 4.8
